Set: medical
Species: Homo sapiens
Database: Harmonizome dataset GeneRIF Biological Term Annotations
Set type: biological term
Association: gene-biological term associations from literature-supported statements describing functions of genes
Measurement: association by literature curation

Genes (64):
- KRAS (KRas proto-oncogene, GTPase)
- ALB (albumin)
- ACE2 (angiotensin converting enzyme 2)
- GJA1 (gap junction protein alpha 1)
- AGTR2 (angiotensin II receptor type 2)
- PON1 (paraoxonase 1)
- CLU (clusterin)
- FGFR3 (fibroblast growth factor receptor 3)
- EGFR (epidermal growth factor receptor)
- DRD4 (dopamine receptor D4)
- TAFAZZIN (tafazzin, phospholipid-lysophospholipid transacylase)
- OPRM1 (opioid receptor mu 1)
- RELA (RELA proto-oncogene, NF-kB subunit)
- PROC (protein C, inactivator of coagulation factors Va and VIIIa)
- CYP1A1 (cytochrome P450 family 1 subfamily A member 1)
- ELN (elastin)
- CYP2C19 (cytochrome P450 family 2 subfamily C member 19)
- IL22RA1 (interleukin 22 receptor subunit alpha 1)
- IL10 (interleukin 10)
- TNFRSF6B (TNF receptor superfamily member 6b)
- SERPINE1 (serpin family E member 1)
- VEGFA (vascular endothelial growth factor A)
- TLR4 (toll like receptor 4)
- BDNF (brain derived neurotrophic factor)
- ABCB1 (ATP binding cassette subfamily B member 1)
- MTOR (mechanistic target of rapamycin kinase)
- GCK (glucokinase)
- ACE (angiotensin I converting enzyme)
- GNB3 (G protein subunit beta 3)
- CRP (C-reactive protein)
- CXCL8 (C-X-C motif chemokine ligand 8)
- ALDH2 (aldehyde dehydrogenase 2 family member)
- F5 (coagulation factor V)
- IL6 (interleukin 6)
- ADH1B (alcohol dehydrogenase 1B (class I), beta polypeptide)
- HRAS (HRas proto-oncogene, GTPase)
- PF4 (platelet factor 4)
- MFSD8 (major facilitator superfamily domain containing 8)
- AR (androgen receptor)
- CASK (calcium/calmodulin dependent serine protein kinase)
- NOS3 (nitric oxide synthase 3)
- CRH (corticotropin releasing hormone)
- GSTP1 (glutathione S-transferase pi 1)
- CASR (calcium sensing receptor)
- WFS1 (wolframin ER transmembrane glycoprotein)
- CTCFL (CCCTC-binding factor like)
- MMP9 (matrix metallopeptidase 9)
- TIMP2 (TIMP metallopeptidase inhibitor 2)
- CASQ2 (calsequestrin 2)
- HMGA2 (high mobility group AT-hook 2)
- ADRB2 (adrenoceptor beta 2)
- IGF1 (insulin like growth factor 1)
- TNFSF11 (TNF superfamily member 11)
- KCNJ11 (potassium inwardly rectifying channel subfamily J member 11)
- F11 (coagulation factor XI)
- PTGS2 (prostaglandin-endoperoxide synthase 2)
- NOD2 (nucleotide binding oligomerization domain containing 2)
- TNF (tumor necrosis factor)
- ESR1 (estrogen receptor 1)
- CFTR (CF transmembrane conductance regulator)
- FMR1 (fragile X messenger ribonucleoprotein 1)
- ABCC8 (ATP binding cassette subfamily C member 8)
- HNF4A (hepatocyte nuclear factor 4 alpha)
- TTR (transthyretin)
